Mbd4 (methyl-CpG binding domain protein 4)
Mus musculus, TransmiR v3, ChIP-seq

Level 1: binding at a predicted promoter (213):
mmu-mir-1970c, mmu-mir-196a-1, mmu-mir-718, mmu-mir-27b, mmu-mir-695, mmu-mir-1946b, mmu-mir-5136, mmu-mir-7677, mmu-mir-6957, mmu-mir-18b, mmu-mir-8120, mmu-mir-7014, mmu-mir-92a-2, mmu-mir-1968, mmu-mir-466j, mmu-mir-7031, mmu-mir-6385, mmu-mir-194-2, mmu-mir-137, mmu-mir-7000, mmu-mir-7688, mmu-mir-21c, mmu-mir-3057, mmu-mir-7229, mmu-mir-6929,
mmu-mir-701, mmu-mir-6361, mmu-mir-92b, mmu-mir-6546, mmu-mir-8091, mmu-mir-8100, mmu-mir-6376, mmu-mir-804, mmu-mir-23b, mmu-mir-7656, mmu-mir-187, mmu-mir-363, mmu-mir-12200, mmu-mir-3089, mmu-mir-10a, mmu-mir-1231, mmu-mir-6995, mmu-mir-449c, mmu-mir-6982, mmu-mir-7088, mmu-mir-12206, mmu-mir-6420, mmu-mir-6409, mmu-mir-6236, mmu-mir-8115,
mmu-mir-8096, mmu-mir-7094-2, mmu-mir-106a, mmu-mir-7216, mmu-mir-135b, mmu-mir-9-2, mmu-mir-125b-2, mmu-mir-1199, mmu-mir-12202, mmu-mir-192, mmu-mir-3065, mmu-mir-5129, mmu-mir-344d-2, mmu-mir-5103, mmu-mir-6927, mmu-mir-12180, mmu-mir-6416, mmu-mir-20b, mmu-mir-7050, mmu-mir-101c, mmu-mir-497a, mmu-mir-181d, mmu-mir-124-2, mmu-mir-12191, mmu-mir-6924,
mmu-mir-7034, mmu-mir-344d-1, mmu-mir-1942, mmu-mir-3103, mmu-mir-6369, mmu-mir-762, mmu-mir-1948, mmu-mir-9b-2, mmu-mir-760, mmu-mir-3083b, mmu-mir-9-3, mmu-mir-338, mmu-mir-181c, mmu-mir-7047, mmu-mir-19b-2, mmu-mir-7679, mmu-mir-12201, mmu-mir-126a, mmu-mir-1901, mmu-mir-5113, mmu-mir-7662, mmu-mir-1945, mmu-mir-7072, mmu-mir-8107, mmu-mir-12193,
mmu-mir-5624, mmu-mir-125b-1, mmu-mir-5104b, mmu-mir-6394, mmu-mir-6362, mmu-mir-1936, mmu-mir-3074-2, mmu-mir-7673, mmu-mir-1906-1, mmu-mir-6896, mmu-mir-680-3, mmu-mir-7011, mmu-mir-615, mmu-mir-6983, mmu-mir-6932, mmu-mir-132, mmu-mir-8105, mmu-mir-688, mmu-mir-6481, mmu-mir-6347, mmu-mir-12187, mmu-mir-6981, mmu-mir-486a, mmu-mir-7055, mmu-mir-135a-1,
mmu-mir-1843a, mmu-mir-8119, mmu-mir-770, mmu-mir-7087, mmu-mir-8111, mmu-mir-3971, mmu-mir-6351, mmu-mir-10b, mmu-mir-3473c, mmu-mir-7060, mmu-mir-3093, mmu-mir-7118, mmu-mir-12185, mmu-mir-12186, mmu-mir-7044, mmu-mir-449b, mmu-mir-345, mmu-mir-26a-1, mmu-mir-139, mmu-mir-6406, mmu-mir-7b, mmu-mir-8090, mmu-mir-129-1, mmu-mir-7671, mmu-mir-5627,
mmu-mir-3083, mmu-mir-3095, mmu-mir-5135, mmu-mir-12196, mmu-mir-6348, mmu-mir-212, mmu-mir-708, mmu-mir-24-1, mmu-mir-6367, mmu-mir-6941, mmu-mir-7085, mmu-mir-7220, mmu-mir-504, mmu-mir-7233, mmu-mir-3086, mmu-mir-195a, mmu-mir-12195, mmu-mir-6980, mmu-mir-3059, mmu-mir-7005, mmu-mir-7012, mmu-mir-204, mmu-mir-219a-1, mmu-mir-449a, mmu-mir-8113,
mmu-mir-12188, mmu-mir-497b, mmu-mir-8099-1, mmu-mir-710, mmu-mir-3079, mmu-mir-8109, mmu-mir-484, mmu-mir-1941, mmu-mir-138-2, mmu-mir-6413, mmu-mir-7240, mmu-mir-5119, mmu-mir-7119, mmu-let-7a-2, mmu-mir-6917, mmu-mir-6346, mmu-mir-107, mmu-mir-1932, mmu-mir-5118, mmu-mir-9-1, mmu-mir-12198, mmu-mir-1903, mmu-mir-12192, mmu-mir-6374, mmu-mir-1970b,
mmu-mir-326, mmu-mir-365-2, mmu-mir-7658, mmu-mir-5112, mmu-mir-12197, mmu-mir-12182, mmu-mir-5615-1, mmu-mir-100, mmu-mir-5620, mmu-mir-3073b, mmu-mir-342, mmu-mir-1195, mmu-mir-7040

Level 2: binding at a promoter supported by high-throughput data (464):
mmu-mir-7238, mmu-mir-302d, mmu-mir-872, mmu-mir-301b, mmu-mir-17, mmu-mir-5132, mmu-mir-8092, mmu-mir-7061, mmu-mir-6955, mmu-mir-7667, mmu-mir-7038, mmu-mir-694, mmu-let-7f-2, mmu-mir-1957a, mmu-mir-30e, mmu-mir-1956, mmu-mir-130a, mmu-mir-92a-1, mmu-mir-697, mmu-mir-301a, mmu-mir-5121, mmu-mir-6959, mmu-mir-6901, mmu-mir-3960, mmu-mir-6913,
mmu-mir-598, mmu-mir-3082, mmu-mir-6914, mmu-mir-222, mmu-mir-1896, mmu-let-7g, mmu-mir-7051, mmu-mir-6403, mmu-mir-7053, mmu-mir-7092, mmu-mir-3154, mmu-mir-6769b, mmu-mir-692-2, mmu-mir-351, mmu-mir-450b, mmu-mir-93, mmu-mir-450a-2, mmu-mir-7651, mmu-mir-6956, mmu-mir-29b-2, mmu-mir-429, mmu-mir-6399, mmu-mir-707, mmu-mir-6910, mmu-mir-101a,
mmu-mir-6921, mmu-mir-7074, mmu-mir-26b, mmu-mir-6939, mmu-mir-7021, mmu-mir-1931, mmu-mir-7672, mmu-mir-15b, mmu-mir-6963, mmu-mir-1960, mmu-mir-7032, mmu-mir-1898, mmu-mir-6966, mmu-mir-291b, mmu-mir-6998, mmu-mir-214, mmu-mir-702, mmu-mir-21a, mmu-mir-346, mmu-mir-6919, mmu-mir-6933, mmu-mir-7089, mmu-mir-719, mmu-mir-1930, mmu-mir-7058,
mmu-mir-6984, mmu-mir-7649, mmu-mir-7071, mmu-mir-6970, mmu-mir-652, mmu-mir-6990, mmu-mir-16-2, mmu-mir-8104, mmu-mir-3061, mmu-mir-142a, mmu-mir-6905, mmu-mir-24-2, mmu-mir-6952, mmu-mir-6971, mmu-mir-7077, mmu-mir-7235, mmu-mir-186, mmu-mir-98, mmu-mir-3094, mmu-mir-546, mmu-mir-6991, mmu-mir-8114, mmu-mir-292a, mmu-mir-7655, mmu-mir-7652,
mmu-mir-1982, mmu-mir-3084-2, mmu-mir-3063, mmu-mir-210, mmu-mir-7075, mmu-mir-5621, mmu-mir-7678, mmu-mir-7069, mmu-mir-5619, mmu-mir-96, mmu-mir-1192, mmu-mir-18a, mmu-mir-1249, mmu-mir-7030, mmu-mir-7054, mmu-mir-6958, mmu-mir-1893, mmu-mir-5122, mmu-mir-7657, mmu-mir-6907, mmu-mir-7048, mmu-let-7c-2, mmu-mir-23a, mmu-mir-7219, mmu-mir-5133,
mmu-mir-20a, mmu-mir-30c-1, mmu-mir-5623, mmu-mir-7674, mmu-mir-7666, mmu-mir-362, mmu-mir-721, mmu-mir-153, mmu-mir-3060, mmu-mir-693, mmu-mir-1291, mmu-mir-8103, mmu-mir-700, mmu-mir-677, mmu-mir-7033, mmu-mir-6960, mmu-mir-5130, mmu-mir-8112, mmu-mir-7042, mmu-mir-7027, mmu-mir-1958, mmu-mir-7052, mmu-mir-2861, mmu-mir-6900, mmu-mir-6359,
mmu-mir-692-1, mmu-mir-6946, mmu-mir-500, mmu-mir-5131, mmu-mir-22, mmu-mir-7009, mmu-mir-7083, mmu-mir-3535, mmu-mir-5125, mmu-mir-6897, mmu-mir-6516, mmu-mir-3473g, mmu-mir-7668, mmu-mir-7670, mmu-mir-706, mmu-mir-6940, mmu-mir-3109, mmu-mir-6541, mmu-mir-6977, mmu-mir-3087, mmu-mir-7648, mmu-mir-29a, mmu-mir-7669, mmu-mir-6953, mmu-mir-6931,
mmu-mir-6916, mmu-mir-367, mmu-mir-7013, mmu-mir-3076, mmu-mir-3084-1, mmu-mir-1951, mmu-mir-1929, mmu-mir-320, mmu-mir-6979, mmu-mir-671, mmu-mir-143, mmu-mir-1839, mmu-mir-140, mmu-mir-6538, mmu-mir-6951, mmu-mir-6967-2, mmu-mir-188, mmu-mir-28a, mmu-let-7b, mmu-mir-3101, mmu-mir-6964, mmu-mir-6391, mmu-mir-5106, mmu-mir-8093, mmu-mir-194-1,
mmu-mir-207, mmu-mir-1955, mmu-mir-223, mmu-mir-6949, mmu-mir-7663, mmu-mir-1981, mmu-mir-3569, mmu-mir-295, mmu-mir-5124a, mmu-mir-103-1, mmu-mir-6920, mmu-mir-7024, mmu-mir-3069, mmu-mir-542, mmu-mir-1927, mmu-mir-3474, mmu-mir-7227, mmu-mir-8118, mmu-mir-1947, mmu-mir-7057, mmu-mir-1b, mmu-mir-6930, mmu-mir-877, mmu-mir-5625, mmu-mir-148b,
mmu-mir-7078, mmu-mir-8108, mmu-mir-324, mmu-mir-3108, mmu-mir-6928, mmu-mir-146b, mmu-mir-687, mmu-mir-503, mmu-mir-7a-1, mmu-mir-425, mmu-mir-145a, mmu-mir-3064, mmu-mir-7653, mmu-mir-7073, mmu-mir-6911, mmu-mir-532, mmu-mir-5046, mmu-mir-709, mmu-mir-302a, mmu-mir-3618, mmu-mir-3473e, mmu-mir-199a-1, mmu-mir-5618, mmu-mir-7226, mmu-mir-711,
mmu-mir-6926, mmu-mir-6898, mmu-mir-6943, mmu-mir-5622, mmu-mir-200b, mmu-mir-32, mmu-mir-7093, mmu-mir-6996, mmu-mir-8097, mmu-mir-8098, mmu-mir-6993, mmu-mir-1964, mmu-mir-7017, mmu-mir-155, mmu-mir-291a, mmu-mir-191, mmu-mir-302c, mmu-mir-335, mmu-mir-6407, mmu-mir-31, mmu-mir-1190, mmu-mir-7116, mmu-mir-211, mmu-mir-7115, mmu-mir-6978,
mmu-mir-219c, mmu-mir-1949, mmu-mir-5128, mmu-mir-7084, mmu-mir-302b, mmu-mir-686, mmu-mir-331, mmu-mir-5134, mmu-mir-30c-2, mmu-mir-147, mmu-mir-3066, mmu-mir-9768, mmu-mir-7090, mmu-mir-8106, mmu-mir-5617, mmu-mir-7065, mmu-mir-7578, mmu-mir-7682, mmu-mir-6987, mmu-mir-5100, mmu-mir-8102, mmu-mir-181a-1, mmu-mir-7687, mmu-mir-705, mmu-mir-1907,
mmu-mir-6904, mmu-mir-8094, mmu-let-7f-1, mmu-mir-1962, mmu-mir-761, mmu-mir-7039, mmu-mir-7665, mmu-mir-6912, mmu-mir-29c, mmu-mir-7647, mmu-mir-6908, mmu-mir-7015, mmu-mir-322, mmu-mir-215, mmu-let-7a-1, mmu-mir-7237, mmu-mir-182, mmu-mir-1938, mmu-mir-3097, mmu-mir-193a, mmu-mir-6989, mmu-mir-7082, mmu-mir-8095, mmu-mir-340, mmu-mir-6418,
mmu-mir-6986, mmu-mir-6903, mmu-mir-7650, mmu-mir-6954, mmu-mir-1934, mmu-mir-5123, mmu-mir-7049, mmu-mir-7225, mmu-mir-19b-1, mmu-mir-450a-1, mmu-mir-3112, mmu-mir-8101, mmu-mir-151, mmu-mir-7676-2, mmu-mir-6976, mmu-mir-5116, mmu-mir-704, mmu-mir-7026, mmu-mir-6925, mmu-mir-7117, mmu-mir-1894, mmu-mir-6988, mmu-mir-219a-2, mmu-mir-146a, mmu-mir-5114,
mmu-mir-6948, mmu-mir-25, mmu-mir-1967, mmu-mir-7022, mmu-mir-6935, mmu-mir-744, mmu-mir-101b, mmu-let-7i, mmu-mir-3062, mmu-mir-7063, mmu-mir-30a, mmu-mir-423, mmu-mir-3113, mmu-mir-6539, mmu-mir-7675, mmu-mir-6937, mmu-mir-219b, mmu-mir-501, mmu-mir-7006, mmu-mir-2139, mmu-mir-7016, mmu-mir-3088, mmu-mir-3102, mmu-mir-6999, mmu-mir-6994,
mmu-mir-7081, mmu-mir-5098, mmu-mir-6997, mmu-mir-6961, mmu-mir-1950, mmu-mir-7036a, mmu-mir-3473f, mmu-mir-3077, mmu-mir-3075, mmu-mir-6985, mmu-mir-7079, mmu-mir-6967-1, mmu-mir-7067, mmu-mir-33, mmu-mir-30d, mmu-mir-15a, mmu-mir-19a, mmu-mir-350, mmu-mir-7059, mmu-mir-106b, mmu-mir-1892, mmu-mir-3572, mmu-mir-7002, mmu-mir-16-1, mmu-mir-7001,
mmu-mir-7019, mmu-mir-7212, mmu-mir-361, mmu-mir-6975, mmu-mir-7068, mmu-mir-7046, mmu-mir-7028, mmu-mir-27a, mmu-mir-664, mmu-mir-339, mmu-mir-7035, mmu-mir-26a-2, mmu-mir-130b, mmu-mir-7064, mmu-mir-7659, mmu-mir-6915, mmu-mir-200a, mmu-mir-290a, mmu-mir-181b-1, mmu-mir-294, mmu-mir-293, mmu-mir-6965, mmu-mir-7037, mmu-mir-6899, mmu-mir-199a-2,
mmu-mir-343, mmu-mir-6371, mmu-mir-3473d, mmu-mir-29b-1, mmu-mir-103-2, mmu-mir-7654, mmu-mir-7003, mmu-mir-3092, mmu-mir-221, mmu-mir-3091, mmu-mir-330, mmu-mir-1902, mmu-mir-3098, mmu-mir-3058, mmu-mir-3620, mmu-mir-6947, mmu-mir-1983, mmu-mir-6968, mmu-mir-692-3, mmu-mir-7029, mmu-mir-1843b, mmu-mir-763, mmu-mir-6922, mmu-mir-1191a, mmu-mir-1943,
mmu-mir-6938, mmu-mir-7661, mmu-mir-148a, mmu-mir-678, mmu-mir-5616, mmu-mir-1306, mmu-mir-6942, mmu-mir-3068, mmu-mir-6962, mmu-mir-7036b, mmu-mir-199b, mmu-mir-183, mmu-mir-491, mmu-let-7d
